Organism: Caenorhabditis elegans
Source: TF2DNA, genes with a predicted binding site upstream (part 1 of 2)

Predicted targets (5776):
21ur-10032, 21ur-11407, 21ur-11728, 21ur-12313, 21ur-14437, 21ur-14670, 21ur-14777, 21ur-15319, 21ur-9334, aagr-1, aagr-2, aagr-4, aaim-1, aak-1, aakg-1, aakg-3, aap-1, aars-1, aat-2, abch-1, abcx-1, abhd-14, abhd-3.1, abhd-5.1, abl-1,
abt-2, abts-3, abts-4, abu-1, abu-10, abu-12, abu-3, abu-4, AC7.3, AC8.11, AC8.4, acbp-5, acc-3, acdh-11, acdh-12, acdh-7, acdh-9, ace-2, acin-1, acl-11, acly-2, acox-1.4, acox-1.6, acp-1, acp-4,
acp-5, acr-11, acr-14, acr-15, acr-2, acr-23, acr-9, acs-1, acs-12, acs-13, acs-17, acs-2, acs-22, acs-25, act-1, act-2, act-3, act-4, act-5, adh-1, adh-5, adm-2, adsl-1, adt-1, aex-1,
aex-4, aex-5, aexr-1, afmd-2, agef-1, agl-1, agmo-1, agr-1, AH10.4, AH6.3, AH9.1, ahcy-1, aho-3, ahsa-1, air-1, akap-1, akap-17A, akt-2, alg-1, alg-2, alg-3, algn-3, alh-1, alh-11, alh-12,
alh-2, alh-7, alh-8, ama-1, amdh-1, amt-4, amx-2, angl-1, ani-1, ani-2, anoh-2, ant-1.3, ant-1.4, apm-1, aptf-4, apx-1, apy-1, aqp-11, aqp-3, arc-1, arch-1, arf-1, arf-5, arf-6, ari-1.1,
ari-1.4, ari-2, ark-1, arl-3, arrd-1, arrd-14, arrd-18, arrd-20, arrd-23, arx-1, arx-7, asah-1, asah-2, asb-1, asd-1, asg-2, asic-2, asm-3, asns-1, asp-13, asp-18, asp-6, asps-1, atat-2, atg-4.2,
atg-7, atg-9, atgp-1, ath-1, atln-1, atp-1, attf-3, attf-4, atx-3, ave-1, avr-15, axl-1, B0024.18, B0025.5, B0034.5, B0035.13, B0035.18, B0035.3, B0205.10, B0205.5, B0207.7, B0238.13, B0238.15, B0244.11, B0244.4,
B0244.6, B0244.9, B0250.18, B0250.5, B0250.7, B0252.1, B0261.5, B0261.6, B0261.8, B0272.3, B0272.4, B0273.1, B0280.17, B0281.4, B0284.3, B0285.3, B0285.6, B0294.1, B0302.2, B0302.5, B0303.14, B0303.16, B0304.2, B0310.2, B0334.20,
B0336.12, B0365.9, B0391.14, B0393.4, B0393.5, B0393.7, B0393.8, B0393.9, B0403.3, B0410.1, B0410.3, B0432.11, B0454.8, B0457.2, B0495.5, B0496.1, B0496.2, B0496.6, B0507.2, B0511.2, B0513.4, B0513.6, B0546.4, B0554.1, B0554.7,
B0563.6, B0563.7, B0563.8, B0563.9, bah-2, basl-1, bath-20, bath-21, bath-28, bath-29, bath-38, bath-40, bath-41, bath-43, bath-44, bbln-1, bbs-1, bbs-9, bca-2, bcat-1, bckd-1A, BE10.1, BE10.3, BE10.5, bed-2,
bed-3, best-1, best-10, best-11, best-12, best-18, best-2, best-20, best-23, best-25, best-26, best-6, bgnt-1.6, bir-1, bir-2, bli-5, bltp-3B, bmy-1, bnc-1, bop-1, bpnt-1, bra-2, bre-1, bre-3, bre-4,
brf-1, brp-1, btb-14, btb-17, btb-18, btb-19, btb-2, btbz-2, btf-1, bub-1, bub-3, bud-13, bus-19, bus-22, bus-4, bus-8, C01A2.4, C01A2.6, C01A2.9, C01B10.9, C01B4.6, C01B7.3, C01B7.5, C01B7.7, C01C4.2,
C01F1.6, C01G10.7, C01G12.13, C01G12.16, C01G12.7, C01G12.9, C01G6.2, C01G6.3, C01G6.4, C02B4.3, C02B8.12, C02E7.10, C02F4.4, C02F5.10, C02F5.12, C02F5.2, C02G6.3, C02H6.3, C03A3.1, C03A7.12, C03B1.9, C03B8.2, C03B8.3, C03C11.1, C03D6.1,
C03G6.17, C03G6.6, C03H5.4, C04A11.2, C04C3.4, C04C3.6, C04C3.9, C04E12.2, C04E6.4, C04E6.7, C04E7.4, C04E7.5, C04F12.8, C04G6.11, C04G6.13, C04G6.2, C04H4.1, C05A2.4, C05A9.2, C05B5.12, C05B5.16, C05B5.17, C05B5.5, C05C10.5, C05D10.4,
C05D12.4, C05D9.4, C05E4.7, C05G5.3, C06A5.3, C06A5.8, C06C3.10, C06C3.12, C06C6.1, C06E1.7, C06E2.1, C06E4.3, C06E7.4, C06G3.4, C06H5.11, C06H5.13, C06H5.14, C06H5.8, C07A4.2, C07A9.9, C07D10.1, C07F11.2, C07G1.6, C07G1.7, C08B11.9,
C08B6.10, C08B6.14, C08E3.1, C08E8.5, C08F1.8, C08F11.10, C08F11.7, C08F8.9, C08G5.6, C08G9.2, C09B7.2, C09B8.3, C09B8.4, C09B9.2, C09B9.7, C09D4.1, C09E8.1, C09F9.1, C09G1.3, C09G4.4, C09H10.9, C09H5.1, C10A4.13, C10A4.2, C10A4.4,
C10A4.9, C10B5.1, C10B5.3, C10C6.13, C10C6.7, C10G8.2, C10G8.3, C10G8.8, C11E4.8, C11G10.2, C11H1.5, C11H1.8, C12D5.4, C13A2.2, C13B7.6, C13C4.7, C13F10.6, C13G3.1, C13G5.2, C14A11.2, C14A11.5, C14A4.13, C14A6.13, C14A6.3, C14A6.6,
C14A6.7, C14A6.8, C14B9.2, C14C11.2, C14C11.4, C14C11.7, C15A11.2, C15B12.9, C15C7.6, C15C8.6, C15C8.7, C15H9.2, C16A11.3, C16B8.3, C16C10.13, C16C10.4, C16C4.17, C16C8.11, C16C8.14, C16C8.17, C16C8.9, C16D9.6, C16D9.8, C16E9.2, C17B7.3,
C17B7.9, C17C3.15, C17C3.6, C17C3.9, C17E4.1, C17E4.10, C17E4.19, C17E7.12, C17E7.4, C17E7.9, C17G1.5, C17H11.1, C17H11.5, C17H12.12, C17H12.3, C18A3.7, C18D1.2, C18D11.3, C18D4.4, C18D4.8, C18E3.4, C18E9.5, C18H7.12, C18H7.4, C18H7.6,
C18H7.7, C23F12.3, C23G10.11, C23G10.7, C23H4.6, C24A3.2, C24A8.6, C24B9.3, C24D10.4, C24D10.5, C24D10.6, C24D10.9, C24F3.2, C24H10.4, C24H11.1, C24H11.2, C24H12.6, C25A1.1, C25A1.16, C25A11.2, C25A6.1, C25A8.5, C25D7.16, C25E10.12, C25E10.13,
C25E10.16, C25F6.6, C25F6.8, C25F9.5, C26B2.2, C26B2.5, C26B2.7, C26B9.2, C26B9.5, C26D10.4, C26E1.1, C26E6.12, C26F1.1, C27A2.7, C27A2.8, C27A7.9, C27B7.2, C27C12.1, C27C12.4, C27C7.5, C27D8.2, C27D8.4, C27D9.2, C27F2.7, C27H5.6,
C28C12.12, C28D4.4, C28D4.5, C28D4.7, C28D4.8, C28H8.2, C29A12.1, C29F5.1, C29F7.3, C29F9.12, C29G2.1, C30A5.16, C30B5.6, C30E1.2, C30F12.4, C30F12.5, C30F2.2, C30G7.3, C30H6.9, C31A11.13, C31B8.1, C31B8.16, C31B8.2, C31E10.5, C31E10.6,
C31G12.1, C31G12.4, C31H1.7, C31H2.14, C31H5.5, C32A9.1, C32B5.15, C32D5.11, C32D5.12, C32D5.14, C32E12.4, C32E8.1, C32E8.9, C32F10.8, C33A11.2, C33B4.4, C33C12.1, C33C12.12, C33D3.5, C33E10.5, C33F10.8, C33G3.4, C34B2.3, C34B2.4, C34B4.4,
C34B7.1, C34C12.1, C34C12.2, C34C12.7, C34D4.10, C34E10.10, C34E10.9, C34E11.7, C34F11.1, C34F11.2, C34F11.5, C34F11.8, C34G6.3, C34H4.1, C34H4.5, C35A11.3, C35A11.4, C35A5.10, C35A5.11, C35B8.3, C35D10.17, C35D10.6, C35D10.7, C35E7.7, C36B1.11,
C36B1.13, C36B7.1, C36B7.2, C36B7.6, C36B7.8, C36C5.12, C36C5.4, C36C9.6, C36E6.8, C36E8.6, C36F7.5, C36H8.1, C37A5.11, C37C3.9, C37H5.13, C37H5.14, C37H5.5, C38C3.3, C38C3.8, C38D4.7, C38H2.2, C38H2.3, C39B10.7, C39B5.14, C39E9.7,
C39F7.5, C40A11.8, C40C9.3, C40H5.2, C41A3.2, C41C4.9, C41D11.3, C41D11.4, C41G6.16, C41H7.1, C42C1.3, C42C1.8, C42D4.18, C43E11.12, C43F9.4, C43F9.5, C44B11.1, C44B12.3, C44B12.6, C44B9.2, C44B9.3, C44C10.15, C44C10.5, C44C10.6, C44C11.6,
C44H4.6, C44H9.6, C45B11.6, C45B2.6, C45G3.4, C45G7.4, C45G9.10, C45H4.13, C45H4.14, C46A5.4, C46C11.3, C46C2.3, C46E10.8, C46E10.9, C46F2.1, C46H11.2, C47A10.16, C47A4.3, C47B2.9, C47D12.2, C47D12.4, C47E12.2, C47E8.1, C47E8.3, C47F8.5,
C47G2.4, C48B4.10, C48B4.11, C49A9.10, C49A9.5, C49A9.6, C49C3.10, C49C3.20, C49C3.21, C49C3.7, C49C3.8, C49D10.7, C49G7.1, C49G7.7, C50B6.7, C50B8.5, C50D2.1, C50E10.1, C50E10.2, C50F2.5, C50F4.1, C50F4.4, C50F4.6, C50H2.5, C51E3.10,
C51E3.6, C51E3.9, C52A10.3, C52A11.5, C52B11.4, C52B11.5, C52B9.4, C52E2.2, C52E2.4, C52E2.5, C52E4.12, C52G5.3, C53A3.3, C53A5.17, C53B4.2, C53B7.2, C53B7.6, C53D5.1, C53H9.2, C53H9.3, C54C6.11, C54C8.3, C54D10.3, C54D10.4, C54D10.9,
C54E10.1, C54E10.3, C54E10.6, C54F6.16, C54F6.18, C54F6.3, C54F6.5, C54F6.6, C54G4.2, C54G4.3, C54G4.7, C54G6.2, C54G6.3, C54H2.4, C55A1.4, C55A1.9, C55A6.1, C55B7.11, C55C2.3, C55C2.4, C55C3.1, C55C3.2, C56A3.4, C56A3.5, C56C10.9,
C56E6.9, C56G2.4, cab-1, cacn-1, cal-5, calu-1, calu-2, camt-1, cap-1, cash-1, cbn-1, cbp-2, cbpl-1, cbs-1, cbs-2, CC8.2, ccch-2, ccch-3, ccch-5, ccct-1, ccf-1, ccpp-6, cct-5, cct-6, cct-7,
CD4.8, cdap-2, cdc-25.2, cdc-37, cdc-6, cdd-1, cdd-2, cdgs-1, cdh-7, cdh-9, cdk-14, cdk-4, cdkr-3, cdt-2, CE7X_3.2, cebp-1, cec-10, cec-3, cec-7, cec-8, ced-1, ced-12, ced-4, ced-8, cee-1,
ceeh-2, ceh-13, ceh-14, ceh-16, ceh-18, ceh-19, ceh-22, ceh-27, ceh-28, ceh-30, ceh-33, ceh-39, ceh-41, ceh-45, ceh-58, ceh-63, ceh-7, ceh-75, ceh-87, ceh-91, ceh-99, cel-1, cepr-104.3, cept-1, cept-2,
cert-1, cest-16, cest-27, cest-31, cest-32, cest-5.1, cest-6, cest-8, cest-9.2, cex-2, cey-1, cfim-1, cfim-2, cfp-1, cft-1, cgef-1, cgp-1, che-2, chil-10, chil-28, chil-6, chil-7, chil-8, chin-1, cho-1,
chs-2, cht-1, cht-2, cht-3, cht-4, chup-1, cic-1, cif-1, cil-7, cir-1, cisd-3.2, cit-1.2, ckb-4, cks-1, cku-70, cku-80, cky-1, cla-1, clc-24, clc-25, clc-27, clc-31, clc-33, clc-4, cld-9,
clec-101, clec-103, clec-105, clec-106, clec-107, clec-111, clec-113, clec-114, clec-115, clec-117, clec-121, clec-122, clec-123, clec-124, clec-132, clec-133, clec-134, clec-137, clec-150, clec-151, clec-165, clec-17, clec-184, clec-187, clec-191,
clec-206, clec-208, clec-21, clec-219, clec-22, clec-232, clec-238, clec-239, clec-240, clec-244, clec-246, clec-248, clec-249, clec-251, clec-254, clec-26, clec-260, clec-261, clec-265, clec-31, clec-33, clec-35, clec-36, clec-42, clec-48,
clec-49, clec-5, clec-50, clec-52, clec-53, clec-59, clec-64, clec-65, clec-67, clec-70, clec-76, clec-77, clec-80, clec-88, clec-90, clec-91, clec-93, clec-95, clec-98, clh-6, clik-1, clik-3, clip-1, clk-1, cln-3.1,
cln-3.2, cln-3.3, clp-10, clp-2, clp-6, clp-8, clpf-1, clpr-1, cls-1, cmtr-1, cnc-2, cnc-4, cnc-5, cng-2, cnnm-5, coa-4, cogc-3, cogc-6, coh-1, col-113, col-120, col-124, col-125, col-131, col-144,
col-147, col-153, col-155, col-157, col-168, col-170, col-173, col-180, col-183, col-184, col-186, col-34, col-35, col-53, col-55, col-58, col-60, col-69, col-71, col-72, col-9, col-94, col-96, com-1, comt-1,
comt-5, copa-1, copb-1, copd-1, copg-1, coq-3, coq-5, coq-8, cor-1, cox-17, cox-4, cox-5A, cox-6A, cpb-2, cpb-3, cpf-1, cpf-2, cpg-9, cpi-1, cpn-4, cpsf-1, cpsf-2, cpsf-3, cra-1, crb-1,
crb-3, crh-2, crld-1, crn-5, cror-1, cror-2, crp-1, crtc-1, csa-1, csb-1, csc-1, csnk-1, csp-1, ctf-18, ctsa-2, cubn-1, cuc-1, cul-2, cup-15, cup-2, cup-5, cus-2, cut-2, cuti-1, cutl-1,
cutl-13, cutl-15, cutl-16, cutl-20, cutl-23, cutl-26, cutl-27, cutl-3, cutl-6, cutl-9, cwp-5, cya-1, cyb-1, cyb-2.1, cyb-2.2, cyc-2.2, cyk-1, cyn-1, cyn-17, cyn-2, cyn-5, cyn-6, cyn-8, cyp-13B1, cyp-13B2,
cyp-14A2, cyp-14A3, cyp-14A4, cyp-25A3, cyp-32B1, cyp-33C1, cyp-33C2, cyp-33D1, cyp-35A4, cyp-35C1, cyp-37A1, cyp-37B1, cysl-2, cysl-4, cyts-1, czw-1, D1005.2, D1005.4, D1007.10, D1007.8, D1007.9, D1014.2, D1022.9, D1054.19, D1054.3,
D1054.8, D1069.3, D1079.1, D1081.12, D1081.4, D1086.7, D2005.1, D2005.3, D2007.1, D2007.2, D2007.3, D2021.4, D2023.3, D2024.10, D2030.3, D2045.9, D2062.5, D2063.1, D2092.10, D2092.4, D2096.11, D2096.12, D2096.6, D2096.7, daao-1,
dac-1, daf-1, daf-12, daf-16, daf-18, daf-19, daf-31, daf-36, daf-4, daf-5, dagl-2, dao-5, dapk-1, daz-1, dbd-16, dbd-17, dbd-19, dbd-3, dbd-5, dbd-8, dbl-1, dbr-1, dcar-1, dct-1, dct-10,
dct-13, dct-14, dct-16, dct-17, dct-18, dct-19, dct-5, dct-9, ddl-2, ddn-3, ddp-1, ddx-17, ddx-35, ddx-46, dec-7, decr-1.2, degt-1, del-2, del-5, del-6, delm-2, depd-5, dgn-3, dhc-1, dhc-3,
dhc-4, dhgd-1, dhhc-14, dhhc-7, dhp-1, dhs-1, dhs-17, dhs-18, dhs-24, dhs-25, dhs-26, dhs-27, dhs-30, dhs-8, dhsl-4, die-1, dim-1, dip-2, dis-3, dkc-1, dlat-1, dlat-2, dlc-3, dlgr-1, dlhd-1,
dli-1, dlk-1, dlst-1, dmd-10, dmsr-14, dmsr-15, dmsr-4, dna-2, dnbp-1, dnc-4, dnc-5, dnj-1, dnj-18, dnj-20, dnj-25, dnj-28, dnj-29, dnj-5, dnj-7, dod-17, dod-18, dod-22, dod-23, dom-3, dos-2,
dos-3, dot-1.3, dpf-1, dpf-6, dpf-7, dph-1, dph-5, dph-7, dpm-3, dpsm-1, dpy-1, dpy-17, dpy-20, dpy-22, dpy-5, dpy-7, dpyd-1, dre-1, dro-1, droe-8, drr-1, drsh-1, dsb-2, dsh-2, dsl-2,
dsl-4, dus-2, duxl-1, dve-1, dxbp-1, dyb-1, dyf-11, dyf-13, dyf-4, dys-1, E01G4.5, E02A10.3, E02C12.11, E02C12.12, E02C12.6, E02D9.1, E02H1.1, E02H4.7, E02H9.3, E03H12.5, E03H12.7, E04A4.3, E04D5.4, E04F6.6, eaf-1,
eak-7, eakr-1, eas-1, eat-16, eat-20, eat-4, eat-5, ebax-1, ebp-2, ech-1.1, ech-2, ech-3, ech-6, ech-9, edc-4, edg-1, eef-1A.2, eef-1G, eelo-1, efhd-1, efl-2, efn-2, efn-4, efsc-1, EGAP1.1,
egas-1, egas-2, egg-5, egl-23, egl-27, egl-30, egl-36, egl-43, egl-6, egl-8, egl-9, egrh-1, eif-1, eif-2Balpha, eif-2Bbeta, eif-2Bepsilon, eif-2Bgamma, eif-2gamma, eif-3.C, eif-3.D, eif-3.E, eif-3.G, eif-3.H, ekl-5, elc-1,
elf-1, elks-1, ell-1, elo-6, elo-8, elt-6, emb-1, emb-8, emc-3, end-3, endu-1, endu-2, enri-1, ensh-1, ent-1, ent-2, ent-7, enu-3.1, enu-3.2, enu-3.3, enu-3.4, enu-3.5, enu-3.6, eor-2, epc-1,
epg-6, epg-8, epg-9, ephx-1, epic-3, epn-1, era-1, ercc-1, erd-2.2, ergi-1, eri-1, eri-5, eri-6, eri-9, erm-1, erp-44.1, erp-44.3, ess-2, ethe-1, ets-4, ets-5, evl-20, exc-13, exl-1, exo-3,
exos-4.1, exos-7, exos-8, exp-2, F01D5.5, F01D5.7, F01D5.8, F01E11.3, F01F1.15, F01F1.3, F01G10.5, F01G12.1, F01G12.6, F01G4.6, F02C12.1, F02C9.1, F02D10.6, F02D8.9, F02E9.3, F02E9.5, F02E9.7, F02H6.7, F07A11.1, F07A11.4, F07A11.5,
F07B10.4, F07B10.7, F07B7.13, F07C3.9, F07C4.11, F07C6.4, F07D3.3, F07F6.1, F07F6.2, F07F6.7, F07G11.2, F07G6.8, F07H5.7, F08A8.8, F08B6.1, F08D12.12, F08D12.7, F08F1.3, F08F3.4, F08F3.8, F08G12.11, F08G5.3, F08H9.2, F09A5.2, F09B12.3,
F09B9.5, F09C11.1, F09C12.2, F09C12.8, F09C6.11, F09C6.13, F09C8.1, F09E10.5, F09E5.11, F09F7.5, F10C1.8, F10C1.9, F10C2.7, F10D11.3, F10D11.6, F10E7.1, F10E7.3, F10E7.6, F10E9.4, F10G7.10, F10G7.5, F10G7.6, F10G8.1, F10G8.9, F11A10.6,
F11A5.13, F11A6.15, F11C7.2, F11D5.7, F12D9.2, F12E12.1, F12E12.3, F12F6.1, F12F6.17, F12F6.8, F13A7.1, F13A7.11, F13B12.2, F13B12.7, F13B6.1, F13D11.3, F13D12.10, F13D12.8, F13E6.2, F13E9.13, F13G3.12, F13H10.9, F13H8.8, F14B4.1, F14B6.3,
F14B6.4, F14B6.6, F14B8.4, F14B8.5, F14D2.14, F14D2.8, F14F7.4, F14F7.5, F14F8.14, F14F9.5, F14H12.2, F14H12.7, F14H3.4, F14H3.5, F14H3.6, F15D3.5, F15D3.9, F15G9.5, F15G9.6, F16A11.1, F16B12.1, F16B12.4, F16B12.5, F16B3.3, F16B4.5,
F16B4.6, F16G10.1, F16G10.11, F16G10.15, F16G10.2, F16G10.3, F16G10.6, F16H6.8, F16H6.9, F17A2.4, F17A9.4, F17C11.1, F17C11.4, F17E9.3, F17E9.4, F17E9.5, F17H10.2, F18A11.2, F18A11.5, F18A12.2, F18E2.15, F18E3.11, F18E3.12, F18H3.1, F18H3.4,
F19B2.6, F19B6.3, F19C6.2, F19C6.4, F19C7.2, F19F10.8, F19G12.3, F19G12.9, F19H6.5, F20A1.2, F20B6.1, F20B6.4, F20B6.5, F20C5.5, F20D1.3, F20D6.5, F20E11.7, F21A3.2, F21A3.3, F21A3.4, F21C10.3, F21C3.6, F21C3.7, F21D5.6, F21D9.2,
F21F3.4, F21F3.7, F21F8.5, F21G4.5, F21H12.2, F21H7.5, F22B3.5, F22B5.4, F22B5.6, F22B7.1, F22B7.9, F22B8.3, F22D3.5, F22D6.15, F22D6.8, F22D6.9, F22E12.1, F22E5.12, F22E5.20, F22E5.21, F22F1.2, F22G12.4, F22G12.8, F22H10.1, F22H10.6,
F23A7.1, F23B2.10, F23C8.11, F23C8.12, F23C8.13, F23C8.3, F23C8.7, F23C8.8, F23D12.10, F23D12.7, F23F1.2, F23F1.4, F23F12.3, F23H11.2, F23H12.7, F25A2.1, F25B3.2, F25B3.4, F25B4.7, F25B5.6, F25E5.16, F25E5.5, F25E5.9, F25F8.1, F25G6.9,
F25H9.7, F26A3.4, F26A3.7, F26B1.5, F26C11.4, F26D10.13, F26D11.12, F26D2.3, F26E4.7, F26F12.4, F26F2.7, F26F4.6, F26G5.1, F27D4.4, F27D4.8, F27D9.3, F28A10.10, F28A10.4, F28A10.5, F28B3.1, F28B3.10, F28C1.3, F28C10.1, F28D9.4, F28E10.4,
F28E10.5, F28F5.6, F28F8.9, F28F9.3, F28G4.2, F28H1.1, F28H6.6, F29A7.6, F29B9.11, F29B9.12, F29B9.7, F29D10.1, F29D10.2, F30A10.13, F30F8.10, F30H5.5, F31A3.3, F31A9.2, F31B12.4, F31D4.2, F31E3.2, F31E9.3, F31F4.11, F31F7.1, F32A7.8,
F32B4.5, F32B5.1, F32B5.2, F32B5.6, F32B5.7, F32D1.3, F32D8.15, F32D8.2, F32D8.7, F33A8.7, F33D11.1, F33D4.6, F33E2.10, F33E2.4, F33G12.6, F33H12.7, F33H2.2, F34D10.4, F34H10.1, F34H10.2, F35A5.8, F35B3.1, F35B3.7, F35C11.4, F35C5.4,
F35C8.5, F35C8.8, F35D11.4, F35D2.3, F35D2.6, F35E12.9, F35E2.5, F35E8.4, F35E8.7, F35E8.9, F35F11.2, F35H10.10, F36A2.14, F36A2.7, F36A4.1, F36A4.11, F36A4.2, F36A4.3, F36A4.4, F36D1.13, F36D1.14, F36D1.15, F36D1.4, F36D1.6, F36D1.9,
F36D3.5, F36D3.8, F36D4.1, F36D4.4, F36F2.7, F36F2.8, F36G3.2, F36G9.13, F36H1.11, F36H2.5, F36H2.6, F36H5.4, F36H9.7, F37A4.2, F37A4.5, F37A8.2, F37B12.1, F37B12.3, F37B4.14, F37C4.6, F37H8.2, F37H8.7, F38A1.11, F38A1.15, F38A1.8,
F38A1.9, F38A5.6, F38A6.5, F38B2.6, F38B6.2, F38B6.3, F38B6.7, F38B7.10, F38E9.1, F38H12.5, F38H4.16, F39B2.5, F39C12.1, F39H12.1, F40A3.1, F40A3.3, F40A3.7, F40F4.7, F40F8.11, F40F8.12, F40F8.5, F40G12.10, F40G12.11, F40G12.7, F40G9.12,
F40G9.18, F40G9.6, F40G9.9, F40H3.6, F40H6.5, F41B4.3, F41C3.1, F41D3.8, F41D3.9, F41E6.5, F41E6.8, F41E7.9, F41F3.8, F41H10.3, F41H10.5, F42A10.5, F42A10.6, F42A6.6, F42A9.3, F42A9.7, F42A9.9, F42C5.5, F42E11.3, F42G2.2, F42G2.7,
F42G4.2, F42H10.2, F42H10.6, F42H11.1, F43C11.11, F43C11.2, F43C11.6, F43C9.2, F43E12.1, F43G6.10, F43G9.21, F43G9.8, F43H9.3, F43H9.4, F44A6.4, F44D12.2, F44D12.6, F44D12.8, F44E5.15, F44E7.12, F44E7.3, F44E7.5, F44E7.9, F44F1.6, F44F4.10,
F44F4.3, F45C12.9, F45D11.14, F45D11.15, F45D11.16, F45D11.5, F45D3.2, F45D3.4, F45E1.1, F45E1.2, F45E10.2, F45E4.18, F45F2.9, F45G2.8, F46A8.3, F46A8.6, F46A8.8, F46A9.2, F46B3.14, F46B3.9, F46B6.6, F46B6.9, F46C3.6, F46C5.10, F46C5.4,
F46C8.3, F46C8.8, F46E10.3, F46F11.8, F46F3.3, F46F5.1, F46F5.11, F46F5.14, F46F5.4, F46G10.1, F46G10.4, F46G11.2, F46H5.5, F46H6.5, F47B3.1, F47B3.4, F47B3.6, F47B7.5, F47B7.6, F47B8.1, F47B8.2, F47B8.8, F47D12.9, F47D2.11, F47F2.2,
F47G4.5, F48A9.1, F48A9.2, F48B9.8, F48C1.11, F48E3.9, F48E8.4, F48E8.8, F48F5.6, F48F7.5, F48G7.10, F48G7.12, F48G7.5, F48G7.8, F49B2.7, F49C5.7, F49D11.3, F49E10.4, F49E12.7, F49E8.6, F49F1.11, F49F1.12, F49F1.5, F49H12.7, F52A8.3,
F52B5.2, F52D10.6, F52E1.14, F52E1.17, F52E10.2, F52E10.4, F52G3.5, F52H2.1, F52H2.5, F53A2.11, F53A3.1, F53A9.7, F53A9.8, F53B1.2, F53B2.5, F53B3.3, F53B3.6, F53C3.8, F53E10.1, F53E10.3, F53E4.1, F53E4.2, F53F4.1, F53F4.11, F53F8.3,
F53H2.3, F53H4.2, F53H4.4, F53H4.6, F54B11.5, F54B11.8, F54C1.1, F54C1.8, F54C4.4, F54C8.1, F54C9.7, F54D10.4, F54D10.5, F54D10.7, F54D12.1, F54D12.10, F54D12.4, F54D12.8, F54D5.17, F54D5.23, F54D5.3, F54D5.7, F54D8.6, F54E12.2, F54E2.2,
F54E4.2, F54E4.3, F54E4.4, F54F11.1, F54F12.1, F54F12.2, F54F7.6, F54H12.2, F54H12.4, F55A11.4, F55A11.6, F55A11.7, F55A12.6, F55A3.2, F55B11.3, F55B11.4, F55B11.7, F55B12.10, F55B12.2, F55C9.11, F55C9.3, F55C9.6, F55D12.1, F55D12.6, F55F8.7,
F55G1.1, F55G1.6, F55G1.7, F55G7.3, F55G7.4, F55H12.7, F56A4.10, F56A4.12, F56A4.3, F56A4.4, F56A6.5, F56B6.6, F56C3.1, F56C3.9, F56C4.1, F56C4.4, F56C9.3, F56C9.6, F56D1.1, F56D2.8, F56D5.2, F56D5.3, F56D5.6, F56D6.12, F56D6.13,
F56F11.1, F56F4.3, F56H1.3, F57A10.2, F57A8.1, F57A8.6, F57B1.1, F57B1.8, F57C2.4, F57G12.1, F57G4.10, F57G9.3, F57H12.6, F58A6.9, F58B3.4, F58B4.2, F58B4.5, F58B4.7, F58D12.5, F58D2.4, F58D2.5, F58D5.6, F58D5.7, F58D5.8, F58D5.9,
F58F12.3, F58F6.3, F58F6.5, F58F9.3, F58G6.3, F58H10.1, F59A1.11, F59A1.15, F59A1.16, F59A1.6, F59A2.5, F59A3.7, F59A3.8, F59A6.10, F59A6.12, F59A6.4, F59A7.12, F59A7.8, F59B10.2, F59B10.3, F59B2.3, F59C12.3, F59C12.4, F59D6.1, F59E11.2,
F59E11.6, F59E12.3, F59F3.6, F59F5.5, F59G1.4, F59H6.2, F59H6.3, faah-6, fask-1, fat-1, fax-1, fbl-1, fbn-1, fbp-1, fbxa-102, fbxa-103, fbxa-112, fbxa-116, fbxa-137, fbxa-148, fbxa-149, fbxa-153, fbxa-155, fbxa-157, fbxa-16,
fbxa-160, fbxa-162, fbxa-169, fbxa-170, fbxa-174, fbxa-179, fbxa-181, fbxa-200, fbxa-201, fbxa-202, fbxa-218, fbxa-22, fbxa-220, fbxa-221, fbxa-222, fbxa-25, fbxa-29, fbxa-31, fbxa-54, fbxa-56, fbxa-57, fbxa-6, fbxa-62, fbxa-64, fbxa-65,
fbxa-66, fbxa-7, fbxa-84, fbxa-90, fbxa-91, fbxa-92, fbxa-99, fbxb-100, fbxb-102, fbxb-105, fbxb-106, fbxb-112, fbxb-115, fbxb-119, fbxb-13, fbxb-14, fbxb-28, fbxb-30, fbxb-36, fbxb-37, fbxb-38, fbxb-39, fbxb-43, fbxb-45, fbxb-51,
fbxb-52, fbxb-57, fbxb-58, fbxb-6, fbxb-64, fbxb-65, fbxb-66, fbxb-68, fbxb-69, fbxb-70, fbxb-72, fbxb-74, fbxb-78, fbxb-81, fbxb-85, fbxb-87, fbxb-97, fbxc-14, fbxc-16, fbxc-23, fbxc-25, fbxc-26, fbxc-27, fbxc-28, fbxc-36,
fbxc-38, fbxc-39, fbxc-44, fbxc-48, fbxl-1, fbxl-4, fbxo-11.2, fcho-1, fcmt-1, fdr-1, fecl-1, fem-3, fer-1, fil-1, fip-6, fipr-12, fipr-18, fipr-2, fipr-23, fipr-4, fipr-5, fipr-6, fipr-7, fipr-9, fitm-2,
fkb-2, fkb-3, fkb-4, fkb-6, fkh-4, fkh-7, fli-1, fln-1, flp-15, flp-17, flp-18, flp-19, flp-32, flp-33, flp-8, flr-4, fmi-1, fmo-1, fmo-2, fmo-4, fmo-5, fnci-1, fndc-1, fnip-2, fntb-1,
fos-1, fox-1, fpn-1.3, frk-1, frm-3, frm-8, frpr-13, frpr-21, ftt-2, fubl-1, fubl-4, fut-1, fut-3, fut-5, fut-6, gab-1, gad-1, gadr-5, gale-1, gana-1, gap-2, gar-2, gas-1, gasr-8, gbas-1,
gbb-1, gbb-2, gbf-1, gbh-1, gck-2, gcl-1, gcn-1, gcp-2.1, gcy-12, gcy-13, gcy-29, gcy-31, gcy-33, gcy-35, gcy-4, gda-1, gdh-1, gdi-1, gegf-1, gei-17, gei-3, gei-4, gei-6, gex-4, gfat-1,
gfl-1, ghi-1, gid-1, gipc-2, git-1, glb-10, glb-11, glb-15, glb-17, glb-23, glb-24, glb-26, glb-30, glb-31, glb-34, glct-6, gld-1, gld-2, gld-3, gld-4, gldi-11, gldi-4, gldi-5, gldi-6, gldi-7,
gldi-9, gldr-2, glh-1, glh-2, gln-3, gln-6, glna-1, glo-1, glo-4, glr-1, glr-9, glrx-3, glt-6, gly-1, gly-10, gly-14, gly-4, gly-5, gly-6, gly-7, gly-8, gly-9, gmd-2, gmeb-1, gmn-1,
gmps-1, gna-1, goa-1, golg-2, golg-4, golg-5, gon-2, gop-1, gpa-13, gpa-3, gpa-4, gpa-5, gpaa-1, gpap-1, gpc-2, gpcp-2, gpd-2, gpd-3, gpdh-1, gphr-1, gphr-2, gpi-1, gpla-1, gpn-1, gpx-4,
gpx-6, gpx-7, grd-15, grd-16, grd-8, grh-1, grl-1, grl-11, grl-12, grl-16, grl-19, grl-27, grl-29, grl-30, grl-4, grl-6, gro-1, grsp-3, gsa-1, gskl-1, gsp-3, gsp-4, gst-10, gst-12, gst-20,
gst-26, gst-27, gst-28, gst-3, gst-38, gst-40, gst-42, gst-43, gst-7, gstk-2, gsto-2, gtf-2H4, gtnt-10, gtnt-13, gtnt-20, gtnt-4, gtnt-40, gtnt-41, gtnt-50, gtr-1, gtsf-1, gyg-1, H01M10.1, H01M10.2, H02F09.3,
H03A11.2, H03E18.1, H04J21.1, H04M03.11, H05L14.1, H06A10.1, H06H21.11, H06H21.8, H06I04.6, H10D18.1, H10D18.5, H10E21.5, H12D21.10, H12D21.9, H12I13.2, H12I13.6, H14A12.3, H14E04.3, H14N18.4, H18N23.2, H20E11.3, H20J04.1, H20J04.7, H21P03.10, H25K10.1,
H25K10.2, H25P06.5, H25P19.1, H32K16.2, H35N09.2, H37A05.2, H38K22.7, H40L08.2, H41C03.3, hadb-1, haf-3, haf-6, haly-1, har-1, hars-1, hasp-2, hcp-1, hcp-2, hcp-4, hda-4, hda-5, hel-1, helq-1, herc-1, herd-1,
hex-3, hgap-2, hic-1, hif-1, hil-6, him-17, him-4, hip-1, hira-1, his-11, his-13, his-16, his-17, his-2, his-25, his-27, his-28, his-3, his-31, his-32, his-34, his-35, his-38, his-4, his-40,
his-41, his-42, his-45, his-48, his-49, his-50, his-55, his-59, his-6, his-60, his-61, his-62, his-63, his-67, his-68, his-70, his-9, hlh-1, hlh-10, hlh-12, hlh-15, hlh-19, hlh-26, hlh-27, hlh-28,
hlh-30, hlh-4, hlh-6, hlh-8, hmg-1.2, hmg-3, hmg-5, hmit-1.3, hmr-1, homt-1, hot-1, hot-7, hpa-2, hphd-1, hpk-1, hpo-11, hpo-12, hpo-25, hpo-26, hpo-29, hpo-33, hprt-1, hpx-2, hrde-1, hrde-2,
hrg-11.3, hrg-5, hrpa-1, hrpk-2, hrpu-1, hrpu-2, hsd-1, hsf-2, hsp-12.1, hsp-17, hsp-3, hsp-4, hsp-43, hsp-6, hsp-90, htas-1, htp-1, htt-1, hum-2, hum-4, hxk-1, hyl-2, icap-1, icp-1, idhg-1,
idhg-2, idpb-5, idpc-1, idpp-10, idpp-11, idpp-12, idpp-14, idpp-16, idpp-2, idpp-5, idpp-6, idpp-8, ifas-1, ifd-1, ife-1, iff-2, ifo-1, ifta-1, igcm-3, iglr-3, ikb-1, ile-1, ile-2, ilkp-1, ilys-5,
ilys-6, immp-1, immt-1, imp-2, imp-3, ing-3, inpp-1, ins-10, ins-14, ins-28, ins-3, ins-32, ins-33, ins-5, ins-6, intk-1, ints-1, ints-13, ints-8, inx-11, inx-13, inx-14, inx-15, inx-17, inx-2,
inx-20, inx-5, inx-6, inx-8, ipla-2, ipla-3, ipla-7, irg-8, irk-3, irld-13, irld-15, irld-16, irld-3, irld-32, irld-50, irld-57, irld-62, irld-63, irld-66, irld-8, irx-1, itr-1, ivd-1, ivns-1, jamp-1,
jbts-14, JC8.16, jip-1, jph-1, jun-1, K01A11.3, K01A12.3, K01A12.4, K01A2.6, K01A6.4, K01A6.5, K01D12.1, K01D12.15, K01D12.7, K02A2.5, K02A6.3, K02B12.2, K02B7.3, K02B9.3, K02C4.5, K02D10.3, K02D10.4, K02D3.2, K02E10.4, K02E10.5,
K02E11.5, K02E11.6, K02E2.6, K02F3.12, K02F6.3, K02F6.4, K02F6.6, K02H11.9, K03D3.14, K03D3.2, K03D7.9, K03H1.13, K03H6.1, K04A8.1, K04C2.3, K04C2.5, K04C2.8, K04F1.1, K04G11.1, K04H4.5, K04H8.2, K05B2.4, K05C4.10, K05C4.7, K05F1.10,
K05F1.6, K05F1.8, K05F6.4, K05F6.8, K06B4.4, K06H7.8, K07A1.3, K07A12.5, K07B1.7, K07B1.8, K07C11.10, K07C5.13, K07D4.5, K07E3.1, K07E3.9, K07F5.12, K07G5.4, K07H8.12, K07H8.9, K08C7.6, K08C7.7, K08C9.5, K08D10.10, K08D10.5, K08D10.9,
K08D12.3, K08D12.8, K08D8.2, K08D8.7, K08D9.9, K08E3.2, K08E7.5, K08F4.12, K08F4.5, K08H2.2, K08H2.4, K09A9.6, K09B11.5, K09C4.1, K09C4.5, K09C4.7, K09C4.9, K09C6.10, K09C6.7, K09C6.8, K09C6.9, K09C8.2, K09C8.9, K09D9.3, K09E2.3,
K09E4.1, K09E4.4, K09E9.1, K09F6.5, K09F6.9, K09H9.1, K09H9.7, K09H9.8, K10B4.3, K10C2.6, K10C8.4, K10C9.7, K10C9.9, K10D11.6, K10D2.8, K10D3.6, K10D6.3, K10F12.7, K10G4.10, K10G4.15, K10G4.16, K10H10.10, K10H10.13, K10H10.5, K10H10.6,
K10H10.7, K11D2.1, K11E8.7, K11G9.5, K11H12.1, K11H12.3, K11H12.5, K11H12.7, K11H12.8, K11H3.3, K11H3.4, K12B6.8, K12C11.1, K12C11.6, K12C11.7, K12D12.5, K12G11.6, K12H4.5, K12H4.6, K12H6.12, K12H6.2, K12H6.5, kars-1, kat-1, kbp-2,
kbp-4, kcc-1, kcc-2, kcnl-1, kcnl-3, kin-14, kin-19, kin-29, kin-4, kin-5, kin-6, klc-1, klf-3, klo-1, klp-11, klp-12, klp-17, kmo-2, kola-1, kola-3, kpc-1, kreg-1, krr-1, ksr-1, ksr-2,
kvs-2, kxd-1, lact-4, lact-6, lag-1, lag-2, lam-2, lap-1, larp-5, lat-1, lbp-1, lbp-2, lbp-9, lcmt-1, ldb-1, ldh-1, lec-11, lec-6, lec-8, lep-2, let-2, let-23, let-391, let-413, let-522,
let-607, let-711, let-716, let-754, let-756, let-92, letm-1, lev-1, lex-1, lfe-2, lfi-1, lgc-13, lgc-14, lgc-16, lgc-19, lgc-21, lgc-23, lgc-25, lgc-27, lgc-31, lgc-34, lgc-38, lgc-39, lgc-40, lgc-46,
lgc-51, lgc-54, lgc-6, lgc-8, lgmn-1, lid-1, lido-11, lido-13, lido-14, lido-6, lido-8, lido-9, lig-4, lim-8, lin-29, lin-36, lin-40, lin-42, lin-46, lin-59, lin-61, lin-66, lipl-1, lipl-2, lipl-3,
lipl-5, lipl-6, lipl-7, lips-1, lips-13, lips-16, lips-5, lips-9, lir-1, lit-1, lmd-1, lnp-1, lntl-1, lonp-1, lpd-5, lpr-2, lpr-4, lpr-5, lron-12, lron-7, lrpr-1, lsm-5, lsm-8, lst-1, lst-4,
lst-5, lst-6, lsy-2, luc-7L, luc-7L3, lurp-1, lurp-2, lurp-3, lys-5, M01A12.4, M01A8.1, M01D7.1, M01E5.4, M01F1.9, M01G12.10, M01G12.6, M01G4.1, M01H9.2, M01H9.3, M01H9.4, M02E1.1, M03A1.8, M03B6.1, M03B6.4, M03B6.5,
M03C11.1, M03C11.9, M03D4.4, M03E7.1, M03E7.3, M03F4.4, M03F4.6, M03F8.6, M04B2.4, M04B2.7, M04C9.2, M04G7.1, M04G7.2, M05B5.7, M05D6.5, M106.2, M110.9, M153.3, M153.5, M176.11, M176.4, M176.5, M18.6, M195.4, M199.2

Transcription factor: ref-1 (Regulator of fusion ref-1)
